# GNF-PF-1000

Organism: Homo sapiens
Source: DGIdb

Targets (4):
- NPC1 (NPC intracellular cholesterol transporter 1): DTC
- RAB9A (RAB9A, member RAS oncogene family): DTC
- SMN1 (survival of motor neuron 1, telomeric): DTC
- SMN2 (survival of motor neuron 2, centromeric): DTC
